# TWIST1 human tf ARCHS4 coexpression

Organism: Homo sapiens
Source: Enrichr library ARCHS4 TFs Coexp
Set type: genes whose expression correlates most with the named gene across public RNA-seq samples
Resource: http://amp.pharm.mssm.edu/archs4

Genes (299):
ARHGAP20, HTR2C, CD109, TBX3, TNFRSF11B, COL8A1, ADM, LOX, IKBIP, NT5DC2, SSC5D, KIRREL1, TBX5, SULF1, FKBP9, PHLDA3, PCDHGA7, IGFBP6, UNC5B, LRRC15, C1orf198, RAB23, NGF, OSMR, PSG5,
CYB5R3, DBH, CREB3L1, PMP22, HOXD8, WNT5B, ALDH1L2, MME, TEAD1, GLT8D2, SOD3, MRGPRF, COL6A2, GPC1, ADGRA2, SNED1, FZD2, CEP44, SERPINH1, THBS2, FBN1, NFATC4, FAM180A, IL1R1, ARMC9,
ATP8B2, ARHGEF17, SLC6A2, MRC2, B3GNT9, KANK2, HES1, MMP14, ADAMTS1, FRMD6, COL5A1, FOXF2, PTK7, FSTL1, IGFBP4, ITGBL1, NID1, MYOF, PPIC, FKBP10, CHPF, SVEP1, CYBRD1, EMP1, PHOX2B,
ADAMTS12, RARG, ABL1, LPAR1, SNX18, PCDH18, LTBP2, PDGFRA, PCOLCE, TLX2, AFAP1, FBLN5, EFEMP2, COL16A1, GREM2, CKAP4, MKX, FAT4, CLMP, CDH11, MYO1B, SRPX, POGLUT3, IGFBP5, PLOD3,
ANXA5, PLPP3, CTHRC1, TRAM2, PKD2, PHOX2A, ACKR4, NID2, APCDD1, TWIST2, COL6A1, CRIM1, CEMIP, CLIC4, RCN3, MEDAG, COL6A3, TGFB1I1, AEBP1, LAMB2, MARVELD1, TBX2, HOXC11, CD248, ALX4,
AMOTL1, ARSJ, COPZ2, SHC1, FERMT2, ATP2B4, FN1, RECK, PCDHGA12, VIP, ASPN, PRRX1, SHOX2, ADAMTS5, LAMC1, EVC, HEG1, DDR2, TBX18, C1QTNF1, SPARC, PRRX2, CALD1, PDGFRB, SYDE1,
THBS1, RRAS, LAMA2, NDST1, BDKRB2, PAMR1, TBC1D16, GAS1, SEPTIN10, PTX3, LAYN, P3H1, SH3PXD2B, THY1, LRRC32, PODN, ATOH8, C1R, OLFML1, FAM114A1, GAS6, CYTH3, CAV1, SCARF2, SNAI2,
RBMS3, ITGB5, HTRA1, CDKN2C, MARCHF11, CAVIN1, FGF7, CCN4, PRSS12, GLIS1, DAB2, COL1A2, LOXL1, SELENOM, XG, WNT5A, TWSG1, HTRA3, FBLN2, TIMP2, BGN, SEMA5A, EPS8, PLOD1, C1S,
LUM, SIX2, NT5E, ANTXR1, JCAD, COL5A2, LAMB1, KDELR3, CD81, ADAM33, PARVA, TPM4, PDGFC, MXRA7, ANGPTL2, EHD2, CALU, FGD1, COL1A1, VASN, ITGB1, PRRT4, MYO1C, COL14A1, LZTS2,
DCN, LRP1, PXDC1, ISLR, DSEL, ITGA11, CCDC80, GPX8, PXDN, MFAP5, SLIT3, CRTAP, OSR1, RPS6KA2, P3H3, FBXL7, ADAMTS2, EVA1B, SEPTIN11, BMP1, LOXL2, VEGFC, MXRA5, RGS5, PCOLCE2,
MMP2, GMCL2, FOXD1, FSCN1, COL3A1, EXT1, ARHGEF40, AMOTL2, GNG12, LAMA4, HOXC6, LRRN4CL, LTBP1, PCDHGB5, FOXL1, ZCCHC24, EMILIN1, CD151, COL15A1, CTSK, CLDN11, LGALS1, FOXS1, ECM1, SH3PXD2A,
ADAMTSL1, CCN1, BAG2, DLC1, MXRA8, OSR2, HDLBP, SIX1, BNC2, CCND1, SNRPGP5, LIMA1, GREM1, FOXC2, GEM, TUBB6, TMEM119, MYL9, MYLK, FGF5, CPZ, MFAP4, MFAP2, COL12A1
